Organism: Homo sapiens
Source: TFLink, small- and large-scale evidence (part 5 of 5)

Targets, continued:
TTL, H2AZ2, PLAU, TP53INP2, QSOX2, GTF3A, B3GLCT, CFAP100, MSANTD1, MAP3K7, LRRC3B, H6PD, LRIG3, RPRML, TPM2, MRPS12, ARMC5, MSL3, EFL1, DUSP18, RABGAP1L, ELF3, KPNB1, RSPO1, ANKRD20A3P,
HLA-DRA, ALDH6A1, HOOK1, COPRS, DAPK1, STX18, FAM53A, ZNF621, XAF1, CEP112, TEN1, KCNJ12, MRPL20, IL12A, POLB, LIX1, SNX7, CREB1, GHITM, HS6ST3, HMCN1, DUSP5, TMPRSS5, FNBP1L, DNAAF4,
NDUFA8, PHKA1, CHD3, ISG20, ASTL, HSPA12A, MACROH2A1, VTI1A, NCMAP, ZNRD2, DENND2D, RBBP5, CASQ1, RSBN1, SRF, NALF1, CCR9, KLHL38, TTK, UBAP1L, PPP2R2B, NAE1, ADAM15, IQCN, SCAMP2,
LMNB1, RAB37, TAF9B, TSPAN2, PRKX, RPS19, SCAMP4, CHML, KYAT1, DCLRE1C, RBPJ, NME4, CPT1C, CCDC112, IDO2, MTG2, SERPINA5, CUL5, CAGE1, GLIPR1L2, FAM117B, NKX3-2, ZNF441, STIM1, SYT10,
OSBPL11, SLC7A3, UTP15, PLD2, ARHGAP22, FAM53B, VPS29, FAM227B, MAPK7, TUBA1B, HLA-DPA1, ZNF106, ZNF541, IRX3, ATP7A, PDZRN4, STARD5, NAA38, ARIH2, PLGLB1, AKR7A2, GBE1, KREMEN2, ERBIN, CBR3,
GPBP1L1, ITGB4, TNFRSF17, HOXA10, KLC4, ADGRA1, POLG2, MACROD1, RMND5B, UNG, CALY, GAL3ST2, MAP2K1, FBXO6, ZNF471, HOXB5, CLEC7A, KPTN, ERCC6L, ADAM18, TGFA, C1orf115, TMEM151B, DRD1, KITLG,
ATP2C1, SNAI3, XDH, GIMAP1-GIMAP5, GPN3, IGHA1, GABARAPL1, FANCL, UCP3, ARHGEF6, FAM120C, ADH1B, AKAP13, TARDBP, KIZ, SFXN5, SCUBE3, SMAD1, ZNF285, SETD1B, HRAS, B3GAT3, ARL2-SNX15, DST, ENOX2,
WNT2B, FAM81A, MCM2, SLC45A4, CADPS, NGLY1, IPO11, METAP1, ICAM1, RETREG1, GET4, PARL, CNOT9, ZNF382, HORMAD2, SLC10A3, RNF103, IL17RD, MFAP4, PSMC6, SNX30, BCO1, BOD1, SWI5, RPL36,
TRPV3, CRYBG2, CCDC148, MMUT, LNX2, C9orf85, GAPDHS, PPP4R1, DACH2, CFAP141, PARK7, PRDM6, PPIB, PFAS, SORCS1, TMEM192, ACO1, PRP4K, C2CD3, ZNF770, SIRPA, TMEM69, SBK2, ENTREP2, GUCA2B,
AZIN2, MERTK, FAM149A, NOL4, APOBR, RBBP6, COX8C, ENTPD5, RTP4, TUBE1, DYRK3, C3, SBF1, GJB6, FBXL16, CITED1, SLC25A13, SERPINB6, ABCA6, NCR2, PLEKHA6, NIPA1, CALM1, PARM1, MAJIN,
S100P, MZT2A, GDE1, SLC6A12, LBHD1, PMIS2, MBLAC2, SEMA6A, DVL2, SERPINB1, PRPF3, LRRC37A3, ABHD16A, SOAT1, NEUROD4, CCNE2, VIM, CYTH3, RSAD1, PPDPF, DRC10, SERPINB8, NIPBL, TMEM53, KLHL32,
ZC3H12A, FAM111A, IGLV1-40, ING4, GTF3C5, ALKAL2, BHMT, TMOD4, YME1L1, ST8SIA6, GPR37L1, CNPPD1, TPTE, PLD6, VIRMA, SKAP2, ATN1, ZNF682, TMEM43, FAM47E, ZNF766, NAA35, ORAI3, RANGRF, ADAT2,
IL4I1, CIROZ, DUSP26, KYAT3, SLC29A4, FAM3C, CDC42, LCP1, SHPK, ECHDC2, MTIF2, ELOB, FRMD1, ZNF578, ETV3, POU3F2, PRTN3, TSC2, CRABP2, TMTC4, ARMC8, AVPR1A, MCUR1, KRT222, SLC6A3,
CNIH1, ADIG, PPOX, IGLV6-57, ABCA10, LRP12, SNED1, NRSN2, PDSS1, EIF4G1, TBKBP1, CWH43, GNL1, RPAP2, TBC1D17, ZFYVE16, RTL10, SCRN3, LCN15, CTDSPL, H1-5, PRSS3, TERB1, RTP5, KRT5,
PCP4L1, SNX18, FOXS1, FFAR1, NEMF, GPM6B, SERINC1, DNAJB6, HIC1, CA3, SNX6, CAMTA1, MMS19, GDPD4, PRKAR2A, TGM2, ZNF687, BAHCC1, SAAL1, ENTPD1, TKT, CFAP91, NDUFS5, PDE3A, EFHD1,
MEF2D, USP27X, SCAND3, AKIRIN1, ERFE, COPS9, TMEM64, MAGI1, CABP4, SCN2B, PLA2G5, DKFZp434P228, SUMF2, SASH1, PRKCA, ARHGAP42, ACTA1, LZTR1, MTHFSD, ARHGAP26, SSBP1, NOD2, EXOSC4, MYL5, GCSAML,
SHQ1, TMEM59L, MAF1, NDUFAB1, STMND1, R3HDM2, SUSD3, CDK3, NPHS2, PER1, KLHL11, NUP35, MRNIP, PHOSPHO2, CD58, MMP11, ANK3, CREB3L1, NGEF, YIPF1, YTHDC1, PMCH, LRRC63, CKMT2, ZBTB43,
TPRG1, EVX1, CCDC91, ENO3, MTG1, SLC34A3, NKX6-3, WDR3, MELK, NOP9, CCDC154, CFAP126, SH3GL2, GAS7, GLP2R, WDR36, MED24, THBD, SHISA3, ZNF274, ZC3H4, CD300LD, S100A2, GSPT1, RPL22L1,
CEMIP, RPL9, MRFAP1L1, ZNF280B, PRKAA1, DPP10, CFAP58, WFDC1, MICU1, ATG7, TRAP1, THAP4, FDPS, RPS29, DDI2, LINGO1, TRGV3, SOST, ARMCX4, SLC35D2, NRCAM, NAT10, TMEM38A, HHIPL2, HNRNPH2,
SMC1B, CCDC51, RLIM, IFFO1, RAB34, MAOB, ZNF98, CLPSL1, ADAMTS15, FYTTD1, SLC25A52, DMRTA1, PSAT1, FGF13, ZBED6, DLX2, TMEM214, GTF2A1, GLIPR1L1, UQCRQ, NACA, ZBTB26, TRIM16, RTF2, MRPL49,
CHD8, MCMBP, BCL6, FGF14, CRHR1, PAK5, URGCP, SLC35F5, GDPD2, RNASET2, RIMBP2, MYO1A, TMC8, ARHGEF9, EIF5B, ZNF585A, ARHGEF28, SLC37A1, CARHSP1, KRT10-AS1, CENPS-CORT, RADX, ZNF559, MRPL30, TOMM20,
KLC1, MLST8, IGLV4-69, HDAC10, ACSM3, GSDMC, CDC26, PATJ, HMCN2, IER2, C5orf58, UCN, BRD3, ZNF517, GFER, DPAGT1, NUDT18, TRAPPC5, EML2, ABCB11, NPLOC4, NMT2, RGS9BP, TRPV6, CHLSN,
NCBP2AS2, SARM1, MTF1, VPS26A, SLC29A2, TMEM88, MACROH2A2, BRICD5, ARMCX5, UFD1, BEND6, CEP97, FGFR3, RAB3GAP1, LAT, VSIG10, USP50, MGAT3, TNFAIP8, AMPD2, EPRS1, ABCD2, COG8, UBXN1, KIAA1614,
S100A14, ARHGAP20, C3orf80, ANKRD22, GSTO1, COL9A2, ATP5F1A, PJA2, PTRHD1, SLC9A3, XRCC3, TLR9, FAM168B, ZNF843, PIM3, CAMK2D, AGTR1, KATNB1, SOAT2, RRAGC, NOMO2, PTPRB, HELZ, PRORP, MED13,
RBL1, SP110, PCYOX1L, SLC1A6, TLE2, HMGCR, SMG6, NMBR, QDPR, LMO2, HLA-DOA, CYB5R2, PLVAP, TUBA3C, SCML2, FANCA, ZC3H7B, HOPX, INTS8, STRN, TMIGD2, POLDIP3, NNAT, CBX6, HIKESHI,
SYN1, RP9, MRPL1, MTAP, LAMA3, FNDC4, JOSD2, KLHL31, GPR82, NPFF, PLEKHG6, HSD17B14, AZIN1, RAB30, TRIM4, UBE2J2, PPP4R2, PTPN23, PKP1, SELE, ZFP69, BRCC3, LRRC75A, OVCH1, UFC1,
RPL23, CFHR3, STK32B, CX3CL1, IRF3, CAMKV, IMPDH1, SIVA1, GPR18, SORL1, STX4, ANKRD13A, AGGF1, DNAJC18, ZNF599, LCTL, ERMP1, B3GALT6, KBTBD7, SYT9, ACAP2, SPATA20, BTBD19, KRTAP10-6, BEND4,
LAMB4, MEF2A, STARD10, TCF7, ATP6V1D, PRDX2, LCLAT1, TALDO1, HHIPL1, TOB1, SMLR1, THUMPD1, VPS35L, SNTB1, GALP, TCTN3, SERPINE2, KLF4, SLCO2B1, STIMATE-MUSTN1, MLF2, SLC22A3, UBQLN4, PPP1CA, PRDM9,
LUZP1, PSME4, TRIM44, TMEM243, SLC11A2, C7orf33, SRA1, HSDL2, KCNC1, SRSF7, GLRA1, ARL6IP4, SLC25A44, KPNA5, IFIH1, RSPH9, SCGB1D2, CD274, CABP5, TSNAX, MYOM2, PFKFB2, F11, CARD9, VEGFC,
SUMO2, C12orf57, ACER3, IL12B, MAPKAP1, CELF6, HIF3A, CLPP, BBS7, SCGB2A1, CXXC4, PDLIM4, ADRA1B, ECE1, SPIDR, FAM43B, SNRK, PCDHGA3, MSRB2, ARHGAP18, TPK1, LEFTY1, FBXO38, SHROOM4, OAF,
PSMA8, INTS10, CD300A, CLDN7, PTPN3, SPMAP2, SPRED1, C11orf52, TMEM41A, HTR6, REC8, HNF1B, GRID2, SHFL, ABHD3, TXNDC16, C19orf44, ANAPC16, SPARCL1, HDGFL2, C1orf53, EIF2A, SLC4A1, ZNF831, SMAGP,
SET, PGAP2, NPAP1, ADPRHL1, FUNDC2, NOXA1, CD63, CLTC, NSD1, CENPL, CPT1A, SALL2, KRTAP10-2, MYOG, MMP16, TMEM151A, XRCC5, SEC16A, ECT2, LKAAEAR1, HMGB1, ZBTB14, CENPBD1P, EEIG2, FLI1,
COG1, KCNN3, FAHD2B, LDLRAD3, PLXDC1, UPK1B, ACLY, ATP5MG, CIAO3, FOXJ1, PRRG3, DNAJC30, USP45, MYEF2, ZFPM1, PIP5KL1, WARS1, FREM2, SIX5, SAA2-SAA4, TNRC6B, CRYBG1, ARF1, CCDC138, TMCO1,
MYH7, SCCPDH, GRIN2A, ANKIB1, TAS1R3, PPP1R3G, COPB1, P2RY2, RNF146, RPL13, TWIST1, NID1, PPFIBP1, SYTL2, CCDC85C, TANGO2, PAK3, PAK1IP1, MUC1, LY6K, ZNHIT3, DDIT3, DNAAF1, WDR74, SNRPF,
DENR, ALDH9A1, PKP2, CCM2, ITGA11, CTH, ASGR1, GOT1, NDST2, EGR1, RHBDL2, TTLL6, TRBJ2-2, ARPP19, MEF2B, SLITRK4, HS3ST5, NPSR1, MID1, FAM111B, SYS1-DBNDD2, CCL15, CAPNS1, KMT5A, LRTOMT,
PRR27, UQCC2, ELP2, TRIM55, TBL1X, LYZL2, GTPBP8, HMOX1, ZNF423, ASRGL1, PRR18, FSCN2, SNCA, MTHFR, GUCY2C, PRSS2, DNAAF11, GRIK1, SARDH, TSPAN17, CIAO2A, EVPLL, LENEP, TCF4, SSNA1,
PDZRN3, DBN1, CCZ1, GAN, HIF1A, HLA-B, FHL1, DNAJC19, BNC1, GOLGA6L7, KDELR1, DCP1B, ADGRV1, CACNA1F, CD248, CCDC178, MAP3K6, TBC1D13, AADAT, PPP1R18, RPL22, LRRC4C, SLC4A1AP, CATSPER4, TTC4,
ABCB8, DDX27, NUCKS1, METTL5, ANKRD42, TH, ADAM9, SKP2, SRGAP2C, BCAP29, FUCA2, IL23R, SLITRK5, NAA20, COL22A1, SHC2, CBLB, KIF1C, CMTM6, RBM48, CPNE3, CCDC134, INCA1, DENND11, PRKG2,
ASAP3, SUV39H1, ARHGEF40, CAMK2A, TNFRSF10B, SEMA6D, CENPI, NLRX1, DRC3, TSG101, CDC42EP2, CERS4, SPNS3, TMEM89, SPCS3, CRHR2, PARP14, FER1L5, ZDHHC9, PFN2, TRAJ31, PCLO, FAM131A, CLVS1, CATIP,
UVSSA, TMEM60, ZNF524, APLP2, KRT72, LRFN4, PDZD7, MAST3, BTD, AJM1, AGTRAP, FXN, ERGIC1, PPP1R11, IL17RB, HSF2BP, TMEM256, ATE1, RASL10A, ZNF581, TTC39A, ADM2, MAB21L4, DCTD, ZNF552,
LARGE2, UGT1A6, NEUROG2, NUP62, ZNF433, C4orf46, SGSH, APOBEC3G, YJU2B, GNA15, PCK1, PIP4P1, TRIM38, ZKSCAN5, GTF2F1, SELENOK, IBA57, SORD, TSC22D4, CDS1, RETREG2, ABCG4, MKNK2, C6orf89, ADPRH,
CCDC181, NUDT16, STAT2, MCMDC2, ALG9, TRNAU1AP, ZNF251, F2R, FKBP5, FKBP1A, ZBTB17, DNAI7, BMP7, RGL2, ZNF512B, ELK1, RAB8B, LYST, AGL, KCNAB1, KIAA1143, CBX3, PODXL, CCDC144NL, HTRA4,
ANK2, GABRB3, AP1S3, ZNF723, RFC3, STARD13, IGLJ6, PROX2, PDCD2, CEP57L1, TSC22D2, AJUBA, PGM3, SAR1A, IQCH, SLC8A2, BLCAP, SCN5A, OPA3, SPC25, TIMP4, ATP5MF-PTCD1, ADAMTS7, B4GALT1, FCRL6,
ERVK3-1, ELOC, CCNA1, MAD2L1BP, DPYSL3, MS4A15, NPTN, MAGEH1, CTBP2, DYNLT4, CDKL3, SKIDA1, SVBP, H1-1, AFM, DLEC1, TPR, BIRC5, PIEZO2, MAPRE3, PIH1D1, HOMEZ, RXYLT1, CD8A, MYO7B,
CLPS, FLT3, ZNF561, HSPB2, SEC31B, ARHGEF4, UPRT, ZNF575, KIF9, GJD2, SNX16, ACVR2A, NHERF1, CYP2A6, GPR85, DEDD, ADAM2, PPP2CB, PATZ1, EIF4EBP1, USP22, MIA2, RNF6, RIC8B, GPATCH4,
GABRA2, PPP1R37, CRTC3, COX15, ATP6V0D1, ATG4B, DERA, MTFMT, ADAMTS1, ZNF775, MOCOS, TBC1D24, GALNT10, MC4R, LVRN, LARP4, DIPK1A, ZNF273, RBM44, DGAT1, RIPOR3, RGS19, SAXO4, SLC38A12, NIPA2,
HAPLN3, SDK2, ADAM19, TOM1L2, CALN1, TMX3, FBLN1, SLC12A6, PWWP2B, UCK2, PAMR1, ZNF530, ZNF684, DAXX, APOBEC3C, GPA33, LMLN, BBS12, TSGA10IP, DDHD1, ELAVL1, HCN4, CHORDC1, VPS9D1, TRHDE,
NRBP2, POU2F1, KLHDC1, HSPA14, CAMSAP2, EZH2, VCP, ATP8B3, TRIP10, ZNF527, EBF4, RABL2B, ME1, KAT6B, TIMM23, CCDC63, DKK3, INKA1, BCS1L, SNCG, SLC19A1, INTS11, C9orf78, OBSCN, CXCL8,
PYCR2, INS, FANCC, CDH8, SKI, CCNY, CNOT1, DFFB, UFM1, SYT7, CA7, RALGAPA1, SF1, EPHB3, RAP2A, DPM3, MYH10, FHAD1, RSPRY1, PITPNB, KDM6B, HEY1, IGSF11, LNPK, KIF3B,
TRAFD1, HILPDA, RSL24D1, RRP12, PRPF6, ZNF536, ZNF280C, NMU, ENDOD1, CMTR1, MCTP2, ASXL1, LIX1L, ABCG2, RAB20, SAMHD1, OSGEP, MCCC2, ZNF788P, HARS2, NDOR1, RPP25, RBL2, LCMT2, DUSP19,
RXFP1, UBE2Z, ARF6, TTC6, NDUFA7, SLC71A2, SULT1E1, MAGEA12, NEDD9, SLC25A20, YTHDF1, HDHD5, XKR9, HSPB1, PAX8, FDXR, SPHK2, CDK20, SPTSSB, GDF15, CATSPERG, ZNF398, NPIPB8, TSPAN4, ATF7IP,
KCNH4, GMDS, PRKCI, MYSM1, GAD2, SH3KBP1, ZBTB8A, MFSD6L, LRRTM1, TAT, DIAPH2, CCT6A, RPL12, FBXL8, PTRH2, LOC101059915, MKLN1, BDH2, POFUT3, ZIM2, RNF145, TMEM26, TRAM1, SLC31A2, IARS2,
PCDHGB7, VSIG8, TMEM254, TWIST2, MEGF10, UBE3D, BCAR1, CHAC2, RIPK2, FGF12, OXGR1, DPPA4, NOTCH2NLA, ZFYVE26, NMRK2, NACAD, C22orf46P, EBF3, PAK4, CACNG5, ZNF891, THRSP, SH3BP4, ATP5MGL, TRAC,
TRIM69, SELL, SLC35E3, MTCH1, VSTM5, ZBP1, OTUD5, PARP2, MON2, PHF14, DLG3, SERPINB5, MRPS26, MRPL37, KCNJ3, MON1A, LCMT1, CD101, FAM186A, P4HA3, BTF3, IHH, SHLD3, MRPL38, TESK1,
TMEM102, ZNF429, DDB1, RGCC, SPOUT1, LRRC70, NCOA2, ITGA3, SLC35B2, UBD, ZNF852, ACRBP, PDSS2, ARL14, CTRL, PDE8A, ACBD3, PRDX4, ZDHHC19, KCNE1, ZSCAN20, DCXR, CNN2, MAEL, H3C15,
HEATR6, LCORL, WNT7B, VPS13B, NBAS, SGPP2, DPY30, POMT1, HSD17B4, PAQR7, BECN2, RBPMS, VPS51, RPL18A, HACL1, KRTAP9-2, OGN, PRICKLE2, ZCCHC10, OOEP, SMAD4, TOR1AIP2, SSMEM1, L2HGDH, GJA5,
RANBP2, SMG5, RNASEH2A, KCNH2, TSLP, TSSK6, CBFA2T2, RBM8A, H1-4, DNTTIP2, NTSR1, BTN3A2, ZBTB18, SPRY4, POLR2G, MYO9A, UTP18, CRHBP, ZNF276, HAT1, GSTP1, CD7, ZNF266, UBL5, TMEM191B,
MBNL3, CLEC4G, BICRA, RHBDL1, EPB41L3, TTC12, MED9, NUBP1, YPEL2, CAB39, SOX30, COG2, CXCL17, SYF2, PALB2, APOL3, EIF2B3, STX17, CRIPAK, LAD1, GPR25, TTLL11, DEPDC4, ZFP82, FSD1,
TMEM67, PLA1A, RNASEK-C17orf49, MAP3K10, RHOT2, CUEDC1, STIMATE, EXOSC9, GALNT18, CSNK2B, FCHSD1, CUL7, LYRM9, DLX1, LAGE3, LOC102724159, FTSJ1, CADPS2, BCL2, ADGRB3, C10orf53, ALDH7A1, BLOC1S4, S100A3, GRK4,
SWSAP1, CCNO, ABHD17A, SAA4, LBHD2, DHX8, ASB7, PSMA5, UBXN2A, NLRP4, ADAMTS2, CHPF, TMEM62, PSMB6, SELPLG, FOXL2NB, TRIT1, VAT1L, ELMOD3, BCL2A1, BRD1, LOXL3, NDRG2, EOLA2, EXOC7,
EVI5L, POM121L12, LGALS9, NCOA3, MOV10L1, CTNNA1, CDHR4, NSUN5, ACOT13, SUN5, CYB5D2, KHDRBS3, SLC22A6, MTERF3, ZBTB41, ZNF20, PGAM1, HEXD, EDNRB, DRC12, TMEM114, CRIPT, CENPF, EXOC3L1, ZNF532,
PTPN11, ZSCAN21, FRRS1L, OTOF, CHURC1, COMMD3, PATL1, IL10RA, AGO4, TMUB1, CDV3, FBXO27, DOCK11, TMC6, LHX2, LTC4S, UPK2, PLXNA4, CACNB4, C1orf105, TRIB1, LMO4, WDR82, PLBD2, PBK,
NCF4, TTC7B, SRMS, FIS1, GIP, ARPC1B, ZNF230, PRSS23, CSNK1G1, TFIP11, STXBP6, TMEM161A, NIPAL1, FRAT2, FCER1G, WDR89, MT-ND5, TRMT61B, QRFP, IGSF9B, CIMIP1, ASIC2, LOC102724594, XIAP, ST3GAL6,
RNF168, PPP4R3B, STK36, TAF1, MPPED2, HAMP, KDM3B, ABRAXAS2, DNAJC14, DCP2, ATP23, DLGAP5, FAM20B, HIVEP2, KLRC2, BTG3, STYK1, STX5, PNCK, ATG4D, RAD51, CCDC185, CCER2, YIPF3, SLC4A2,
FAM229A, TMEM156, PPIL3, AKT1, SDHD, DTD2, KMT2C, PADI6, CST3, ASB18, APOBEC3B, IL1R2, CYP39A1, ALDH3A1, RCN3, INPP1, MBD1, PPP1R14B, LIN28B, FAM78A, SRP54, TESPA1, TPM3, PRSS16, ACTRT3,
RNF135, MAP4K4, GFI1, SEMA3E, DHFR2, MSX2, RAB39B, HESX1, EIF2AK1, GAB1, MMP21, WIPI2, ZNF789, FBXO42, INSR, MXD4, WDR27, TSSK3, GLIPR2, GPR180, FTO, PPME1, FOSL1, JADE3, UQCC1,
STK10, SIPA1L1, EFCAB11, RPS6KA2, DOCK2, EXD1, SNPH, HES3, FOXI1, TBC1D10A, EDRF1, FCSK, SEMA4B, HELQ, CFAP410, CLCNKA, PIGG, VWA7, ZNF282, PPHLN1, NRGN, E2F6, SLC5A11, AP1S1, NAA60,
HAP1, KCNQ2, CRTC1, GCK, SLC2A11, MRPS21, PRKAG3, AIFM2, MARK2, FHOD1, NDE1, SELENOI, ADAMTSL4, TMCC2, WASHC2A, PSG9, DAB1, DNAAF19, KIAA1217, MYOM3, ARIH1, GPR137C, ZNF593, CBLN1, GPR143,
ZNF670, SLC22A14, CLCN1, H3-3A, ATXN7L2, MYH9, E2F1, CD2BP2, PTH, CYP26B1, FER, BLK, SUSD2, KBTBD11, ZC3H11D, CASK, PEX3, DPYS, PKIG, ZFYVE28, TOR1AIP1, STING1, TMEM135, USP8, RNF10,
ANKRD40CL, GAPVD1, CAD, ACAD10, ILRUN, RCL1, HINT3, BECN1, ZNF490, ITPRIPL2, UBL3, ANKK1, NDUFB4, SLC35G5, THOC5, LAMC2, COBL, CDCA8, CD83, GPC4, MIOX, SIRPB2, DDX49, C8A, VGLL2,
AGBL2, ATP6V1C2, TM4SF4, TMEM221, SLC12A8, SETD4, NUGGC, SLC35B1, ZNF669, SLFN12, SLC12A4, NACA2, PCGF5, CALB1, TCL1A, CST9, ERP27, PGBD3, PRMT8, KRT26, DTWD2, RPS8, MICAL1, TPSD1, GRAMD1B,
NIF3L1, NHLH1, METRNL, PCDHGC4, NME5, SPATA12, MTHFD1L, LENG8, ABCB6, KMT5C, LOC102724560, PPP2R3A, PPA2, SASH3, FADS6, CNNM2, ANGPTL2, IST1, PRLHR, C1R, SLAIN1, ERI2, PHF20, NUF2, KCNQ4,
SFI1, PACSIN2, MAP3K7CL, GDA, ETFDH, CCR6, PKNOX2, CACTIN, RASD1, ARAP2, NDST1, PIGQ, ZNF626, GPC2, ATAD3B, XPO6, FBXO2, XRCC6, DHDH, NAT8, BRMS1L, ADM, EDARADD, SMOC1, SLCO1B3,
PALM2AKAP2, MEN1, METTL27, ZSWIM4, CNOT12, MAGEA4, APOA4, RASAL3, PABPC4, TAGLN, PCNX4, ROBO4, GRAMD1C, ARMC1, MRPL46, NCAPG2, FAT3, RASA2, CREBL2, DPYD, LIMD1, MECP2, HBP1, TCP1, ARHGEF19,
FGD2, ABCA3, LATS2, AMH, ITPRIP, GALC, CCNE1, TCAF1, MESP1, GGT7, DNAH9, PPFIA2, NEMP1, FBXL18, KLK8, FAT4, L3MBTL3, DYNC1LI2, HABP2, PSEN2, CFLAR, RHOC, CD19, QPCT, MUTYH,
BRF1, HJV, CARD10, CHODL, SERP1, GRXCR2, CYRIB, RASGEF1B, HIRA, DNAJC25, THEMIS2, PKN1, EEF2K, HNRNPM, CNOT7, SYS1, CAAP1, PIWIL2, ALDH18A1, VEZF1, ZNF638, EIF2AK4, COL6A1, SRI, CCT7,
MSLNL, CHTF8, ZPBP, LCT, EXOSC3, SUFU, NUDT6, CAPN10, TDO2, ECRG4, COA8, NPM3, PTOV1, TM9SF4, C20orf141, LRRFIP1, RRBP1, HDAC4, GALNT8, BPHL, ETV6, YPEL1, SYNDIG1L, CATSPERZ, PTGFR,
ABCA9, NFS1, ADPRM, IFNGR2, SLC35E2A, TXNRD2, ARRDC1, ZCCHC2, PI4K2A, NPR2, PITPNM2, CCNJ, CFAP92, ZNF302, ASAH1, MAP9, STMN3, MAOA, SCG2, RAMP1, LRP2BP, BRSK2, BEAN1, DCAF8, COBLL1,
CHN1, LSMEM2, BTBD10, PRELID3A, TTC9C, UGT1A3, CCN5, MFGE8, BSG, RRAS, KLKB1, COL13A1, STK4, TSKU, RUSC1, TTPA, BZW1, KAT2A, LONRF1, SIRT3, TMEM240, TANC2, NAXD, PNMT, DZIP3,
HAPLN1, H1-10, FAM76A, GSTO2, STK11, NKPD1, SAXO5, ITGA2, PTRH1, SLC37A3, VPS4B, KATNAL1, LETM1, ZDHHC3, PSMB1, ATP6V0A4, CAMKK2, GSTM2, PRNP, ATP5MK, RHEB, KLHDC3, WDR70, TAP1, TSEN34,
CCDC184, BNIP1, METAP2, RPSA, TACC1, SERINC5, FOXP4, TRAJ50, VDR, ARHGAP24, CD300LB, LIG3, DTX2, MSMO1, EME2, IGF2BP2, PRICKLE1, VPS13A, CCDC80, NAA15, GCNT2, ORMDL1, NME9, CALHM1, FABP6,
RAB14, UBE2D3, HPDL, MGAT1, KRT18, RNF175, ETAA1, CMTM3, BANF2, PRKAG1, DCTN6, PRPF4, DHX58, ZNF318, DNASE1L1, NFIX, MAP3K8, KCNIP4, MACF1, IL18, ACACB, JPH4, FAM169A, ITGA8, ACY1,
LRATD1, ABCC3, ZSWIM9, TP53I13, SPOCK1, PPM1N, CYP46A1, ZNF177, TANK, SLC30A7, VAPA, NOL10, MED27, LFNG, CACNA1B, VARS2, ZBTB39, RNF114, PGP, FAS, PHACTR2, BAZ2B, MFRP, CD9, THOC6,
MID1IP1, TMEM126B, LZTFL1, KCNV1, YRDC, DMRTA2, RSPH6A, FAM20C, RIPOR2, FOXN1, GPR3, TRPM4, FAM32A, HIPK1, PLEKHM3, SERPINA3, GABPB1, LNX1, SERPINA6, NOD1, SAPCD1, C3orf18, MRPL57, SEC11A, BIRC3,
GPRC5C, S1PR4, CRLS1, ANKRD17, PAPLN, ARHGAP21, NOL8, PTPN5, TMEM220, TIE1, DNMT3A, PKMYT1, PLAAT2, ALK, C19orf47, ZNF136, TMEM198, SPOCD1, ARAP3, ADGRB2, DNLZ, KANSL3, DDIAS, FAH, SLC12A2,
SLC6A8, COL27A1, TDRD12, FARSA, RBMXL2, EMB, CYBA, PCNA, EIF3B, SCX, NOP58, REEP4, TADA1, HSP90B1, CIITA, MT-ND2, SH3BGRL3, ASIC1, SERPINA12, SRP68, TCEAL4, ERO1A, RWDD4, COA6, CIB3,
LGALS3, ETFB, ZNF132, NR2C2AP, APOL6, RIPPLY2, VSNL1, PMFBP1, GTF2IRD2B, PPA1, DEF6, LST1, ADRB1, SERAC1, ABHD16B, OSBPL10, LRMDA, EID3, CD163, SMPDL3B, CYP11B1, TFAP2C, FAM107A, CCDC68, GAS2L1,
SNRPD2, GJB5, PCGF2, ARHGEF33, THAP3, TRAV18, HAUS6, ERBB3, SIGLEC7, JSRP1, NDUFA11, RABGGTB, LCN9, SNAI2, ACADL, LDHD, SLC16A14, BTN2A2, AKIP1, UTRN, WDR62, STAP1, PTPRO, SLC16A5, ARPC1A,
INPP5A, ZFAND6, CHRDL2, TARS3, CAV3, CD163L1, YES1, CRY2, SLC2A4, LRFN1, STX11, RIPK4, FKBP11, PHLPP1, XRCC2, ZNF346, MED19, DYNC1LI1, TTC31, DOP1A, PROKR1, PPM1K, TNS1, C8orf58, TAF8,
ALDOB, HPN, ZDHHC1, PALD1, FNDC11, TRBJ1-3, BCAN, COPS6, PSMD11, CT62, CIDEB, NT5M, MAPK1, FAXC, LONP2, MGAT5B, SHROOM2, MCRIP1, TMEM121, NLN, TBC1D22A, SLC22A9, KLK10, ZNF697, MOGS,
TLE1, CLEC19A, NNMT, SULT6B1, SOHLH1, GAS6, DIRAS3, RNF4, CCNI, RLF, SLC35F6, WEE1, SLC19A2, TEK, SLC6A9, EBI3, GLUD2, CLDN1, DNAI2, OAZ2, E2F4, ZBTB5, ELAPOR1, BOLA3, ZNF43,
MANSC4, FREY1, AVPR2, DRC7, KCNK12, FERMT3, MCM6, EIF4A1, CDH3, HSPA13, RASGRF2, GPR26, PACRG, GBA2, NIPAL3, BHLHE40, HOMER1, SLC38A2, VSTM1, INSYN2B, C16orf86, DEFB131A, FOXD4, VCPIP1, AFF4,
SMURF2, PHOX2B, PODXL2, RNF183, IRAK4, NTSR2, DDX3Y, ENY2, USP12, ARHGEF18, NXF1, ULBP2, UBE2H, A3GALT2, DLST, EXOG, YIF1A, GPD1, ARL14EP, GCAT, CHMP4B, ELMOD1, GPR35, HOXD3, RTF1,
RGS10, NQO2, MRPL36, ADPGK, RAB11FIP2, POLK, GPR174, SETX, DLGAP1, HOXC8, CHRM1, CDA, C5orf47, NSUN3, CDC42EP5, JMJD8, CFHR4, CEP20, SLC7A4, MOB1A, TMTC1, ASB16, EIF2S2, PSMC3IP, KMT2E,
MDC1, ZFP64, LDLRAP1, ATP5MJ, ELL, TMPRSS11F, CDH7, APP, SKIC3, FAABTP, NCK1, YWHAH, MRFAP1, AVIL, FAM135B, PAXBP1, TPCN1, SYNGR4, JAK1, TLCD3B, ZNF485, RGS6, NME1, LAMTOR5, ZNF646,
DMXL2, RXFP3, THOC2, RGS5, RNF123, BCORL1, APOB, ZBTB12, C1orf52, IPO7, IPO5, METTL1, BCDIN3D, AQP3, RAB43, REPS2, GPR160, TSPAN9, AMMECR1, CLDN3, SNX21, TTC29, CUTC, PPP2R5A, MTMR9,
GRM1, OR2F1, RBMS1, IL23A, MAGEB18, GLUD1, TOP6BL, ZNF488, CSRNP2, SQLE, ZNF385C, FBLIM1, TMEM255B, MYMK, ZNF484, FNDC8, SCML1, PNPLA5, NTNG2, SLC17A2, SESN2, ZNF28, FADS3, XPO1, ZNF264,
OGFR, CHD2, MARCOL, RBP1, IL31RA, C12orf43, HADHA, CARD11, ROM1, GATAD2B, FBXL22, CELA3A, SMPD3, ATP11A, CLCN5, RNF7, ZNF250, PALM3, VPREB3, POTEF, PDCD6, PRDM15, ANKRD49, CSTB, MRPL3,
RTTN, ZNF764, SLC4A11, CHRNB2, CEBPA, FASTKD1, OLFML2B, C12orf42, GRHL1, CHAT, PLP1, UNK, HECTD3, MRE11, OSTF1, UGT3A1, TAS1R1, SALL1, ISX, ZNF234, PCOLCE2, FXYD3, RPS6KA5, MED8, ARCN1,
PDZD9, H2BC5, TBX15, WSCD1, NCR3, RNASEK, CDC25C, RPL15, PLAUR, MAP3K4, TMCC1, GUCA1B, CTTN, SLC35A4, AP1G2, AHCYL2, MARF1, RAMAC, EIF4G3, COASY, C1orf50, MTCH2, SNORC, P2RX1, CA14,
TMSB15A, TESC, EMC2, ADK, ZSWIM8, SMAD3, GBP2, ZNF317, CAMTA2, LARS1, LMAN1, PHF23, WIZ, NBEA, MNT, DPH1, TCF15, ACSM5, DNAJC9, OR56A5, POLI, MIER2, SLC39A11, CYP4A11, TIGD1,
JAKMIP3, NOAZFP, NOMO3, SGCA, GAR1, CDC42BPB, PRR7, ZNF48, BIN3, ZNF787, SLC23A3, UPK3BL1, PTPRG, GARIN2, SH2D4A, SERPINA10, ITGB6, NOTUM, DBP, PCYT1A, SERPINA1, PARP4, NAGPA, SEM1, BBC3,
NHLRC3, NUDT13, ZNF333, BLOC1S3, CFAP70, ABCG8, CEP63, TAL1, SLC41A3, ERP29, C17orf75, RPF1, CCN3, SMAD6, BAP1, DDAH1, DSTYK, SOHLH2, CACNA1H, CERS6, TXNIP, WDR83OS, PLEKHM1, UBE2L6, KLRG1,
CYP2S1, MTCL2, ST18, SON, CGNL1, H2BK1, HGFAC, UNC93B1, ZNF624, TPD52L3, ZNF662, BMPR1B, CD86, TPT1, RHBDF2, SEMA4F, RAB4A, PLCB3, DOCK6, ZNF71, INHBE, DICER1, POC1B, MED13L, IWS1,
CLSTN3, MTA1, FERMT1, POU6F1, NODAL, CXADR, TMEM229B, KNSTRN, TTC39B, VPS37C, KCNK17, METTL17, ADAMTS14, CFAP95, AMPD3, AMIGO2, P3H1, ZNF615, NCAPH2, CLDN4, PEBP1, SLC35G1, MUSK, PTPN2, NDRG4,
DDX25, DUSP22, EXOC6B, SLC26A7, ABCC5, TYRO3, RDH13, TBC1D14, PRSS56, NR2C2, VPS33B, TMC7, TRPM1, RUBCNL, RASSF8, ATP6V1G2, AMIGO1, KISS1, ZNF154, ANTXR1, SH2D3C, MYBL1, ATRN, BEX5, CDAN1,
PLS1, PREX1, MITF, KLF15, CASP8, MORN3, PSAPL1, SLC25A30, TCAF2C, STYXL1, MAML2, KLF16, PLEK, ATP5MC2, MPC1, CNNM4, PTPRZ1, MT-ATP8, LONRF3, MTX1, PROCA1, RILPL2, INPPL1, ARHGAP25, XPA,
PPP2R2C, SYNPR, TRPV2, CDC40, CASP4, PPP1R14A, CSK, IGLV2-18, ACTR1A, PCGF1, GNG3, CLDN15, CXCL1, TECPR1, DCAF11, IRX1, ZNF449, NR2C1, NMD3, NPY2R, CP, ALOX5, SPATA33, ZFYVE19, CACNB2,
PLA2G6, PDLIM1, EML1, SPRTN, FSIP2, SMIM1, TMCO4, AK5, NT5C1A, SNAP91, HOXD12, PON3, TMEM178A, FBLN2, PLA2G15, VDAC3, PAF1, TSPAN31, GLT8D1, POU4F2, BZW2, EBNA1BP2, LOC400499, GRIA1, CCDC83,
PAPOLB, SNX32, FAM218A, RTN3, RANBP3, TBPL2, CXCL10, ZNF562, SUN3, LIPT2, FXYD1, AGO2, RHEBL1, CDPF1, LRRC72, ZNF85, RNF19A, SLC1A3, MTCL1, CCNA2, CCNYL1, RAB40C, USP24, CCRL2, DUSP6,
GJB4, CAST, GATA1, METAP1D, E2F3, MTFR1, AKNAD1, HIP1R, BLACE, IFI27, MYL9, DGKK, HAL, SELENOV, CENPV, OSBPL1A, HYCC2, SLC26A9, SLC9A5, TMEM184B, B4GALNT2, RAB7A, LILRB3, EVI2A, DCAF16,
TRIM2, COL26A1, EPHA2, LMBR1L, CASQ2, SMIM13, AKAP3, RBM12, LRRC59, LIG1, SEPTIN6, CFAP68, C11orf21, CCDC183, NOB1, FUT2, ZNRF3, CLEC17A, PLK2, PRSS35, ACADS, WASHC3, MTHFD2, SERPINH1, RFTN1,
SFMBT1, TGFBRAP1, ANO8, NT5E, MGAT4A, WWTR1, CD244, RTP3, CEP152, MEMO1, EIF3I, H2BC14, FILIP1L, CCDC196, HNRNPD, COPE, PLPP4, TSNAXIP1, ZNF487, STX7, PAK2, ZKSCAN3, TRAJ11, NEU4, FAM24B,
APOBEC3D, KCNK4, AKAP9, NOL4L, MARCHF8, CDKL1, NANOS1, TMEM109, GTF2B, JPH2, NPM1, AOAH, KLF10, ATP5MC3, PCNT, OLR1, TXLNB, LEPROTL1, CDNF, MDH1B, WDR45, COL25A1, POP7, BARX1, FBXO9,
TSPYL1, SLC25A34, SF3B2, ZNF391, VPS8, CHRNA9, MAX, MYO5B, ASCC1, CMPK2, FRRS1, NKX3-1, NOTCH1, RPS12, CSNK1E, ARL10, ENGASE, MTERF4, TRAJ22, CDC42EP3, RALGAPB, AK2, TRAK2, BARHL1, GSAP,
H2BC26, ENPEP, RPL36A, SHBG, PANK1, BRAP, ZNF671, TMEM138, ZC3H13, NME3, MATK, HIGD1A, TMEM179, TMEM70, FBXO34, RAB27B, C8G, NPTX1, CPSF4L, TMCO2, ZFX, PMM1, DEUP1, ZNF175, LGALS12,
OLFML1, NECAB2, PGM2L1, LIPG, PCYT1B, ALPL, ALDH2, GMPR2, SDHAF1, NTN5, TSHZ3, AUTS2, LGI3, HAGHL, TULP4, EFS, ANKRD16, UTP14A, NCCRP1, ZNG1C, ATXN7L3B, KLF14, BCL3, PDXP, ZNF510,
MED15, ARHGAP9, DYNLT1, TRRAP, ZNF793, ARHGEF26, CYP2F1, FNIP2, ZBTB32, RMDN3, PIERCE2, BBS4, MAP7D1, IMMP2L, MUC5B, MARS2, ZNF385A, ZFP1, EEIG1, EPO, TLCD1, KLF7, SPPL2A, RFX1, EFNA4,
DENND2A, SCAP, KREMEN1, GSG1L, MTNR1B, TAS2R14, PITX2, NUP133, CLIC5, A2ML1, MRPL53, PLSCR4, TARBP1, HPCA, BRAT1, MOSPD3, FLOT1, PIK3C2A, CD38, RTCB, FOCAD, ENKUR, MARVELD3, ZDHHC14, LSAMP,
CEP192, TMEM35A, HMMR, LYPD2, VPS72, TRAJ59, PNPLA1, SSTR2, ZSCAN23, DALRD3, CCDC142, GPR84, NBEAL1, CLNK, TM2D3, IGFBPL1, ACER1, BPNT2, RNF216, C1QTNF6, ATP8B4, CYB5R3, EPHB6, LTK, TRAPPC6B,
IFRD1, ZC4H2, RWDD2B, EIF4EBP2, AFF1, MEGF9, GGA2, SUCLG1, RABEP1, RNF214, TCP10L, DDX60, AIG1, TNFRSF1B, SLC30A9, ALOX15B, ATF6B, LRRC8D, WDR87, CSPP1, TLR3, DDHD2, CCDC177, PRPF31, ECE2,
SCNN1B, CCDC86, IL17F, RBCK1, HDAC8, CYP2B6, E2F5, NCKAP5, PWP1, CPXM1, CIB1, COX16, ZFAT, CMYA5, NPRL3, SMIM7, HACD3, C22orf23, PIN4, TIAM1, SCRN2, KDM4A, CNTNAP1, ELOVL7, FAM133B,
SLC44A4, BEST3, SOCS1, FOXL3, MEIOSIN, EMC1, KAT14, AKNA, ATP12A, WNT11, SCNN1A, CFAP206, GTF2I, IFITM2, PPWD1, PTGDS, PDS5A, TMT1A, KLHL42, BAIAP2L1, BID, PCDH7, KHDRBS2, CEP57, CALCOCO2,
HMBOX1, PRM3, NTNG1, POGK, IRF7, SYNPO2L, ASTN1, CD320, PRMT3, PLCH1, DEF8, TKTL1, ZFTA, CLEC2D, SRD5A1, GPR141, SLC22A8, THAP2, RGL4, SLC25A27, UBALD1, ABHD17B, GPR139, SOCS4, CLIP4,
PXDC1, LRRC8A, TIMM29, EPHA1, TPD52L1, ADCY9, RTRAF, FRYL, HSD3B2, CST6, ABCA1, CYP2J2, PDK4, CNOT2, HDAC11, ENTREP3, PACSIN3, GPHRA, RPUSD1, SYAP1, ZNRF4, RBMX2, EARS2, MCOLN3, LEKR1,
DACH1, ZG16B, NBPF26, ROCK1, CHRDL1, MPP4, ADCK2, RIC1, DHCR24, NRXN1, MOS, GDF6, GDI1, ZNF516, PAX3, CYP2C19, MGAT5, IKZF2, FBXL9P, LIM2, HOXB3, RCE1, FCGRT, ACSL4, TTYH1,
ZNF595, ARHGAP8, MYO15B, ZNF644, CECR2, RNF112, PTPRN, ANXA1, GHRL, CLN3, EFHB, HTR2C, ZC3H14, ZNF550, HOXA6, RNMT, THBS4, WDR44, STK26, TMEM150C, OST4, ZNF763, BTBD2, MFSD11, MT-CO2,
WNT9A, PRKCB, DNER, XPOT, ZNF235, KDELR2, AMOT, GEMIN5, GFPT2, RAVER2, DCUN1D4, TMEM132D, CSF1, METRN, RIMKLB, SEC14L1, SHC4, SUSD1, FCRLB, AQP6, TMEM132B, DACT1, SIX3, UBE2C, DHRS2,
PIK3IP1, COG4, GBX2, WWP2, FAM171A1, PRRX1, ZFP69B, RAPGEF4, TRAPPC12, LRP1B, DNAJC13, PRKD2, CARD8, TMEM54, OSBPL8, SPMIP4, MBD6, CPAMD8, SHB, PLEKHH3, KRT12, KAT5, TBX5, UQCRHL, CRIP1,
TUBA3D, VARS1, SPMIP6, ENPP7, KIF12, C2CD2L, NKIRAS2, TCP11L2, LRPPRC, COTL1, MMAB, KIAA1210, SRD5A2, PPL, UTP23, ADCK1, NAA50, ANKLE1, PDCL3, FITM1, TP53I3, RCAN1, ASZ1, NPC1L1, GPS2,
CDCA2, POP4, HERC4, SERPINF1, MSL1, HLA-DPB1, COA5, MTMR3, FBP1, TBCA, MUC12, VPS33A, MYO19, PKLR, RYR3, CMKLR1, MRPL41, TACSTD2, STK38L, ADRA1D, CFAP46, DCAF6, IQCK, CPED1, PGPEP1L,
CCDC180, TCP11L1, TRPS1, S1PR3, IGFL4, ITGA6, ANKFY1, MYO3B, IBTK, CHMP7, FASLG, RAD51AP1, TCTN2, EHBP1, BMI1, RASGRP3, DLG4, SLC26A6

Transcription factor: SP1 (Sp1 transcription factor)
